Organism: Homo sapiens
Source: miEAA, HMDD precursor

microRNAs (5):
- hsa-mir-10a
- hsa-mir-125a
- hsa-mir-152
- hsa-mir-31
- hsa-mir-34c

microRNA set: Leiomyosarcoma
